Organism: Homo sapiens
Source: Harmonizome dataset HMDB Metabolites of Enzymes
Set type: metabolite
Association: protein-metabolite associations by manual literature curation
Measurement: association by literature curation

Genes (34):
APOA1 APOA4 APOA5 APOB APOC3 APOE CD36 CEL CES1 CETP CPT1A CPT1B CPT2 DGAT1 DGAT2 LIPA LIPC LIPE LIPF LIPG LPL MGLL MOGAT1 MOGAT2 MOGAT3
MTTP P4HB PLB1 PNLIP PNLIPRP1 PNLIPRP2 PNPLA3 PNPLA4 SLC27A1

Gene list: TG(20:3(5Z,8Z,11Z)/22:2(13Z,16Z)/22:4(7Z,10Z,13Z,16Z))
Link: http://www.hmdb.ca/metabolites/HMDB51238
